Disease: nasopharynx carcinoma
Species: Danio rerio
Database: Alliance of Genome Resources disease annotations
Description: A pharynx cancer that is located in the nasopharynx, the uppermost region of the pharynx or throat, where the nasal passages and auditory tubes join the remainder of the upper respiratory tract.
Identifier: DOID:9261
Synonyms: cancer of nasopharynx; cancer of the nasopharynx; malignant nasopharyngeal tumor; malignant neoplasm of nasopharynx; nasopharyngeal cancer; nasopharyngeal cancers
Parent terms: is a respiratory system cancer; is a pharynx cancer; is a carcinoma; is a Nasopharyngeal Neoplasms
Evidence codes: IEA electronic annotation

Associated genes (79):
- ccnd2b (cyclin D2, b): marker via orthology, IEA based on CCND2 (Hsa)
- gstm.2 (glutathione S-transferase mu tandem duplicate 2): marker via orthology, IEA based on GSTM1 (Hsa)
- trpa1a (transient receptor potential cation channel, subfamily A, member 1a): marker via orthology, IEA based on TRPA1 (Hsa)
- mapk14b (mitogen-activated protein kinase 14b): implicated via orthology, IEA based on MAPK14 (Hsa)
- src (SRC proto-oncogene, non-receptor tyrosine kinase): marker via orthology, IEA based on SRC (Hsa)
- jak2a (Janus kinase 2a): marker via orthology, IEA based on JAK2 (Hsa)
- efnb2a (ephrin B2a): marker via orthology, IEA based on EFNB2 (Hsa)
- dre-mir-132-1 (microRNA 132-1): implicated via orthology, IEA based on MIR132 (Hsa)
- bcl2a (BCL2 apoptosis regulator a): marker via orthology, IEA based on BCL2 (Hsa)
- fosl2 (FOS like 2, AP-1 transcription factor subunit): marker via orthology, IEA based on FOSL2 (Hsa)
- ppifa (peptidylprolyl isomerase Fa): marker via orthology, IEA based on PPIA (Hsa)
- mir196a-1 (microRNA 196a-1): implicated via orthology, IEA based on MIR196A2 (Hsa)
- tet2 (tet methylcytosine dioxygenase 2): implicated via orthology, IEA based on TET2 (Hsa)
- map2k4b (mitogen-activated protein kinase kinase 4b): implicated via orthology, IEA based on MAP2K4 (Hsa)
- kmt2ca (lysine methyltransferase 2Ca): marker via orthology, IEA based on KMT2C (Hsa)
- flt1 (fms related receptor tyrosine kinase 1): marker via orthology, IEA based on FLT1 (Hsa)
- calr3a (calreticulin 3a): marker via orthology, IEA based on CALR (Hsa)
- cxcr4a (C-X-C motif chemokine receptor 4a): marker via orthology, IEA based on CXCR4 (Hsa)
- cxcr4b (C-X-C motif chemokine receptor 4b): marker via orthology, IEA based on CXCR4 (Hsa)
- snrpf (small nuclear ribonucleoprotein polypeptide F): marker via orthology, IEA based on SNRPF (Hsa)
- atr (ATR checkpoint kinase): marker via orthology, IEA based on ATR (Hsa)
- rac1b (Rac family small GTPase 1b): marker via orthology, IEA based on RAC1 (Hsa)
- dab2ipb (DAB2 interacting protein b): marker via orthology, IEA based on DAB2IP (Hsa)
- snrpd1 (small nuclear ribonucleoprotein D1 polypeptide): marker via orthology, IEA based on SNRPD1 (Hsa)
- mst1ra (macrophage stimulating 1 receptor a): implicated via orthology, IEA based on MST1R (Hsa)
- mir196c (microRNA 196c): implicated via orthology, IEA based on MIR196A2 (Hsa)
- ddr2b (discoidin domain receptor tyrosine kinase 2b): marker via orthology, IEA based on DDR2 (Hsa)
- csf1rb (colony stimulating factor 1 receptor, b): implicated via orthology, IEA based on CSF1R (Hsa)
- erbb3b (erb-b2 receptor tyrosine kinase 3b): marker via orthology, IEA based on ERBB3 (Hsa)
- grin2ab (glutamate ionotropic receptor NMDA type subunit 2A b): marker via orthology, IEA based on GRIN2A (Hsa)
- nos2a (nitric oxide synthase 2a, inducible): implicated via orthology, IEA based on NOS2 (Hsa)
- gpx1b (glutathione peroxidase 1b): implicated via orthology, IEA based on GPX1 (Hsa)
- grin2aa (glutamate ionotropic receptor NMDA type subunit 2A a): marker via orthology, IEA based on GRIN2A (Hsa)
- bcl2b (BCL2 apoptosis regulator b): marker via orthology, IEA based on BCL2 (Hsa)
- gstm.1 (glutathione S-transferase mu, tandem duplicate 1): marker via orthology, IEA based on GSTM1 (Hsa)
- trpa1b (transient receptor potential cation channel, subfamily A, member 1b): marker via orthology, IEA based on TRPA1 (Hsa)
- snrpg (small nuclear ribonucleoprotein polypeptide G): marker via orthology, IEA based on SNRPG (Hsa)
- fgfr4 (fibroblast growth factor receptor 4): marker via orthology, IEA based on FGFR4 (Hsa)
- xpc (xeroderma pigmentosum, complementation group C): implicated via orthology, IEA based on XPC (Hsa)
- mst1rb (macrophage stimulating 1 receptor b): implicated via orthology, IEA based on MST1R (Hsa)
- cyp2y3 (cytochrome P450, family 2, subfamily Y, polypeptide 3): implicated via orthology, IEA based on CYP2E1 (Hsa)
- gpx1a (glutathione peroxidase 1a): implicated via orthology, IEA based on GPX1 (Hsa)
- atm (ATM serine/threonine kinase): marker via orthology, IEA based on ATM (Hsa)
- calr (calreticulin): marker via orthology, IEA based on CALR (Hsa)
- nos2b (nitric oxide synthase 2b, inducible): implicated via orthology, IEA based on NOS2 (Hsa)
- stat3 (signal transducer and activator of transcription 3 (acute-phase response factor)): marker via orthology, IEA based on STAT3 (Hsa)
- wrap53 (WD repeat containing, antisense to TP53): marker via orthology, IEA based on WRAP53 (Hsa)
- spen (spen family transcriptional repressor): marker via orthology, IEA based on SPEN (Hsa)
- tp53 (tumor protein p53): implicated via orthology, IEA based on TP53 (Hsa)
- si:zfos-411a11.2 (si:zfos-411a11.2): implicated via orthology, IEA based on CYP2E1 (Hsa)
- vegfab (vascular endothelial growth factor Ab): marker via orthology, IEA based on VEGFA (Hsa)
- erbb3a (erb-b2 receptor tyrosine kinase 3a): marker via orthology, IEA based on ERBB3 (Hsa)
- muc5d (mucin 5d): marker via orthology, IEA based on Muc5b (Rno)
- kmt2cb (lysine methyltransferase 2Cb): marker via orthology, IEA based on KMT2C (Hsa)
- mapk14a (mitogen-activated protein kinase 14a): implicated via orthology, IEA based on MAPK14 (Hsa)
- jak2b (Janus kinase 2b): marker via orthology, IEA based on JAK2 (Hsa)
- tnfaip3 (tumor necrosis factor, alpha-induced protein 3): marker via orthology, IEA based on TNFAIP3 (Hsa)
- snrpe (small nuclear ribonucleoprotein polypeptide E): marker via orthology, IEA based on SNRPE (Hsa)
- kdr (kinase insert domain receptor (a type III receptor tyrosine kinase)): marker via orthology, IEA based on KDR (Hsa)
- chrna5 (cholinergic receptor, nicotinic, alpha 5): implicated via orthology, IEA based on CHRNA5 (Hsa)
- dab2ipa (DAB2 interacting protein a): marker via orthology, IEA based on DAB2IP (Hsa)
- clptm1l (CLPTM1 like): marker via orthology, IEA based on CLPTM1L (Hsa) | implicated via orthology, IEA based on CLPTM1L (Hsa)
- rac1a (Rac family small GTPase 1a): marker via orthology, IEA based on RAC1 (Hsa)
- map2k4a (mitogen-activated protein kinase kinase 4a): implicated via orthology, IEA based on MAP2K4 (Hsa)
- arid1ab (AT-rich interaction domain 1Ab): marker via orthology, IEA based on ARID1A (Hsa)
- ezh2 (enhancer of zeste 2 polycomb repressive complex 2 subunit): marker via orthology, IEA based on EZH2 (Hsa)
- xrcc1 (X-ray repair complementing 1): implicated via orthology, IEA based on XRCC1 (Hsa)
- ppiaa (peptidylprolyl isomerase Aa (cyclophilin A)): marker via orthology, IEA based on PPIA (Hsa)
- csf1ra (colony stimulating factor 1 receptor, a): implicated via orthology, IEA based on CSF1R (Hsa)
- tert (telomerase reverse transcriptase): marker via orthology, IEA based on TERT (Hsa)
- efnb2b (ephrin B2b): marker via orthology, IEA based on EFNB2 (Hsa)
- vegfaa (vascular endothelial growth factor Aa): marker via orthology, IEA based on VEGFA (Hsa)
- fubp1 (far upstream element binding protein 1): marker via orthology, IEA based on FUBP1 (Hsa)
- ddr2a (discoidin domain receptor tyrosine kinase 2a): marker via orthology, IEA based on DDR2 (Hsa)
- arid1aa (AT-rich interaction domain 1Aa): marker via orthology, IEA based on ARID1A (Hsa)
- ccnd2a (cyclin D2, a): marker via orthology, IEA based on CCND2 (Hsa)
- fosl2l (FOS like 2, AP-1 transcription factor subunit like): marker via orthology, IEA based on FOSL2 (Hsa)
- rad52 (RAD52 homolog, DNA repair protein): marker via orthology, IEA based on RAD52 (Hsa)
- ppiab (peptidylprolyl isomerase Ab (cyclophilin A)): marker via orthology, IEA based on PPIA (Hsa)
